quetiapine
Homo sapiens, DrugCentral

Targets (35):
- CHRM1 (cholinergic receptor muscarinic 1): pKi 7.25; gpcr
- CHRM4 (cholinergic receptor muscarinic 4): pKi 6.266; gpcr
- H1-0 (H1.0 linker histone): pKi 8; nuclear other
- ADRA1D (adrenoceptor alpha 1D): pKi 7.457; gpcr
- HTR1B (5-hydroxytryptamine receptor 1B): pKi 5.822; gpcr
- HTR6 (5-hydroxytryptamine receptor 6): pKi 5.85; gpcr
- DRD5 (dopamine receptor D5): pKi 5.79; gpcr
- ADRA2A (adrenoceptor alpha 2A): pKi 5.44; gpcr
- HTR1F (5-hydroxytryptamine receptor 1F): agonist; pKi 5.6; gpcr
- CHRM2 (cholinergic receptor muscarinic 2): pKi 6.037; gpcr
- ADRA1A (adrenoceptor alpha 1A): pIC50 7.027; gpcr
- CHRM5 (cholinergic receptor muscarinic 5): pKi 5.524; gpcr
- SLC6A2 (solute carrier family 6 member 2): inhibitor; pKi 6.03; transporter
- KCNH2 (potassium voltage-gated channel subfamily H member 2): pIC50 5.24; ion channel
- ADRB2 (adrenoceptor beta 2): pKi 5.301; gpcr
- SIGMAR1 (sigma receptor chaperone 1): pKi 6.016; membrane receptor
- HTR2B (5-hydroxytryptamine receptor 2B): pIC50 6.523; gpcr
- ADRA1B (adrenoceptor alpha 1B): pKi 7.409; gpcr
- ADRA2C (adrenoceptor alpha 2C): pIC50 6.241; gpcr
- HTR2C (5-hydroxytryptamine receptor 2C): antagonist; pIC50 7; gpcr
- HTR7 (5-hydroxytryptamine receptor 7): pKi 6.512; gpcr
- HTR2A (5-hydroxytryptamine receptor 2A): antagonist; mechanism of action; pIC50 7.131; gpcr
- ADRB1 (adrenoceptor beta 1): pKi 5.301; gpcr
- HTR1A (5-hydroxytryptamine receptor 1A): pIC50 6.83; gpcr
- DRD1 (dopamine receptor D1): pKi 6.41; gpcr
- ADRA2B (adrenoceptor alpha 2B): pKi 6.127; gpcr
- DRD3 (dopamine receptor D3): antagonist; pKi 6.49; gpcr
- DRD4 (dopamine receptor D4): antagonist; pKi 5.8; gpcr
- CHRM3 (cholinergic receptor muscarinic 3): pKi 5.795; gpcr
- HTR1D (5-hydroxytryptamine receptor 1D): agonist; pKi 5.7; gpcr
- HTR1E (5-hydroxytryptamine receptor 1E): agonist; pKi 5.9; gpcr
- AOX1 (aldehyde oxidase 1): pIC50 5.854; enzyme
- HTR5A (5-hydroxytryptamine receptor 5A): pKi 5.506; gpcr
- DRD2 (dopamine receptor D2): antagonist; mechanism of action; pIC50 6.483; gpcr
- HRH1 (histamine receptor H1): pIC50 8.35; gpcr
